Organism: Homo sapiens
Source: ChEA3 tissue library, liver
Content: genes co-expressed with the factor in samples of this tissue

Co-expressed genes (300):
TNFSF13B, RP11-154D6.2, ZNF333, GDPGP1, DPP6, MYO3B, CD3G, RAB12, CCR4, RP5-928E24.4, CDKL1, CRB1, GABBR2, SLC26A4, RP11-113I24.1, IL5RA, SLC60A2P1, KIAA1210, SIX3, ZNF688, RP11-354K4.1, LLNLF-187D8.1, RBFOX3, PCDHB1, GBP1P1,
EYA1, SCRG1, BCDIN3D, SLC25A48, SLITRK2, DAAM1, GJD2, NEK8, CACNA1A, SERAC1, RP5-994D16.11, SYT14, TOX4, CSF2RA, ZNF280B, RPGRIP1, RP4-569D19.5, MYOG, DCLRE1C, BROX, RP11-503N18.5, TDRD12, RP11-43P5.1, MTHFD2P1, PPIL6,
RP11-93O17.2, PCNX2, UBTFL11, KCNMB1, TRIM72, ZNF268, HTATSF1P1, ADRB1, HMGN1P14, PARD6B, CELF5, RNASEH2B, RBM22P2, DNAJB5P1, CTD-2062F14.2, ZNF66, RP11-358L22.2, UBTFL9, LMO3, RP11-350G24.2, CNR2, RPS2P45, LYPD4, FAM110D, PPM1N,
TNIP3, FAM110B, ZNF284, CCNDBP1, ALG14, CPEB1, RP11-820K3.2, GPR85, RSRC1, RAD52, FAM76A, ZNF70, GCM1, DCUN1D3, KCNJ3, ZNF414, LRRC37A, TIMM50, CDC42SE1, OR7E148P, ZNF285, TRIML2, SLITRK4, SENP2, GRIA4,
ELAVL3, SLU7, U2AF1L4, RPS3AP46, ME2, EFR3B, TNFRSF13C, RP11-112L18.1, SPMIP8, BTBD9, PIGX, GPATCH2, CYCSP35, KXD1, TRIM13, TRO, CHST5, AC083899.1, C10orf67, KAT7, RBX1, NABP1, KLLN, CYB5D2, ZNF100,
RP11-435I10.5, BLTP3A, FKBP9P1, ZNF570, AC003002.6, OR7E55P, MSX1, CNKSR2, RPL7AP64, RPS6KA6, CD47, SAG, ZNF26, ZDHHC15, AC006509.7, PLCE1, RPL23A, CFAP157, USF1, RNASEH1, NEUROD1, SPATA17, NOP58, RP11-451G4.2, RPL3,
EMX2, PDGFA, SFI1, PAN3, BTBD7P1, KCNA4, NTNG1, ZNF320, C16orf54, PRSS55, MYADML, SUZ12P1, MARVELD2, RP11-701H24.9, ZNF527, CBLIF, FGF8, TPTE2P2, RAD51C, RP11-111M22.2, KHDC1, FBXL17, RHD, FGF18, SNHG33,
MAGED4, ARHGAP44, GRM3, STAG2, DR1, CH17-125A10.1, RP11-540D14.8, AC073055.2, PAX5, NCALD, AC009506.2, C9orf78, MAB21L1, PLEKHA3, PGBD4, SCUBE1, WNT3, RBM14-RBM4, CYP2T3P, AC091493.1, BTN3A2, C19orf44, VRK3, AC000367.1, SHCBP1L,
PAFAH1B2, STK31, AC004386.4, RP11-146N23.1, PLAG1, ERHP1, RP11-344N17.6, KB-1247B1.1, RP11-473P24.2, CEP83, DDX43P1, RP11-346J10.3, NOP56, RP5-1106H14.1, CACNA1D, RP11-451O18.1, PTGES3L, NXPE1, RBMXL3, ZRSR2, TBR1, SUMO2P6, RIPPLY3, AC104297.1, H3C9P,
RP11-552E4.3, CTD-2299E8.1, RP11-185O21.1, ZNF652, RP11-347J14.4, RPSAP48, RP11-308D16.1, RP11-584P21.4, RP5-1121H13.1, KCNJ2, FAF2P1, RP11-179A10.2, AFG3L2P1, MMACHC, RP11-124D2.7, MTCYBP15, SENP5, RP11-628J14.1, MAPK6P4, RPL6P21, PDZD7, PSG2, RP11-537I16.2, DLX6, MIR9-1HG,
H4C8, AICDA, ATAD3C, TIAL1, KB-1592A4.16, PHB2, RP11-54I5.1, ATP5PBP7, KLHL30, KRTAP5-4, RP11-484L7.1, RP11-708H21.1, HINT3, ZNF546, DBX1, HMGB1P8, RP3-468K18.5, CFAP161, RNF168, ANKRD13D, ZBTB8B, RP11-420K10.1, CTD-2033A16.2, FABP2, KIN,
VDAC1P6, SLC24A2, CSKMT, EIF4E, RP3-468K18.7, MS4A2, MYL10, LSM6, RPL34P18, RP5-862P8.3, HNRNPA1P54, GDAP2, BCL10, NPFFR1, CFAP107, TPH1, B3GALT1, CA13, RP11-612J15.3, ANKS1B, RP13-93L13.2, H2BC12L, FOXP1, KB-1980E6.2, SPATA4

Transcription factor: SHOX (SHOX homeobox)
